# GO0010761 fibroblast migration

Organism: Mus musculus
Source: miEAA, miRWalk GO mature

microRNAs (3):
- mmu-miR-30e-5p
- mmu-miR-362-5p
- mmu-miR-7b-5p
